# vinpocetine

Organism: Homo sapiens
Source: DSigDB
Evidence: text mining of abstracts

Genes named with it (4):
- DDR2 (discoidin domain receptor tyrosine kinase 2): PMID 22854710, 22214714, 20219634, 20383031, 22453982, 22617459
- TRAPPC9 (trafficking protein particle complex subunit 9): PMID 22841414, 22074478, 21320609, 21320609, 22012828, 20675917
- PDE1B (phosphodiesterase 1B): PMID 21282562, 20166995, 23454061, 24349299, 21185865, 24466344
- PDE4A (phosphodiesterase 4A): PMID 22617459, 23454061, 24904269, 22266217, 24466344
